Organism: Homo sapiens
Source: Probes & Drugs

Targets (4):
- ABCB1 (ATP binding cassette subfamily B member 1): cellular pActivity 4.7
- THRA (thyroid hormone receptor alpha): biochemical pActivity 4.33
- THRB (thyroid hormone receptor beta): biochemical pActivity 4.57
- TAAR1 (trace amine associated receptor 1): cellular pActivity 7.48

Compound: N-Desethylamiodarone (hydrochloride)
